Organism: Rattus norvegicus
Source: Rat Genome Database disease ontology annotations
Evidence codes: ISO sequence orthology

Genes annotated directly (1):
- Scn2b (sodium voltage-gated channel beta subunit 2): ISO from OMIM; ISO from ClinVar PMID:16199547

Disease: familial atrial fibrillation 14
A familial atrial fibrillation that has material basis in heterozygous mutation in the SCN2B gene on chromosome 11q23.3.
Identifier: DOID:0061382
Synonyms: ATFB14; SCN2B-related condition
Parent terms: is a familial atrial fibrillation; is a autosomal dominant disease
